# hyperferritinemia-cataract syndrome

Organism: Caenorhabditis elegans
Source: Alliance of Genome Resources disease annotations
Evidence codes: IEA electronic annotation

A syndrome characterized by elevated circulating levels of ferritin without iron overload and early onset cataracts that has material basis in heterozygous mutation in the iron responsive element in the 5-prime noncoding region of FTL on 19q13.33.

Associated genes (1):
- ftn-2 (Ferritin): implicated via orthology, IEA based on FTL (Hsa)

Identifier: DOID:0111256
Synonyms: Bonneau-Beaumont syndrome; dominant hyperferritinemia and cataract; hereditary hyperferritinemia-cataract syndrome; hereditary hyperferritinemia with congenital cataracts; HHCS; HRFTC
Parent terms: is a autosomal dominant disease; is a syndrome; is a cataract; is a Hyperferritinemia
